Organism: Mus musculus
Source: miEAA, GO Annotations indirect mature

microRNAs (1):
- mmu-miR-124-3p

microRNA set: tubulin N-acetyltransferase activity (GO:0019799)
